hyaluranon cable
Macaca mulatta, Gene Ontology annotations

A cable structure, surrounding some cell types (e.g. proximal or bronchial tubular epithelial cells), and composed of hyaluranon (HA), a ubiquitous connective tissue glycosaminoglycan.

Identifier: GO:0036117
Synonyms: HA cable
Parent terms: is a cellular anatomical structure; part of extracellular region
Aspect: cellular component
Evidence codes: IEA electronic annotation; ISS sequence or structural similarity

Genes annotated directly (2):
- HYAL1 (hyaluronidase 1): located in, IEA; ISS
- HAS3 (hyaluronan synthase 3): located in, IEA
